Organism: Homo sapiens
Source: Harmonizome dataset GO Biological Process Annotations
Set type: biological process
Association: gene-biological process associations from curated gene annotations
Measurement: association by literature curation

Genes (9):
PCBD1, KYAT1, PAH, HPD, QDPR, HGD, FAH, GSTZ1, TAT

Set: l-phenylalanine catabolic process
The chemical reactions and pathways resulting in the breakdown of phenylalanine, 2-amino-3-phenylpropanoic acid. (Gene Ontology, GO_0006559)
Link: http://amigo.geneontology.org/amigo/term/GO:0006559
